# incomplete meiotic chromosome segregation, with chromosomal bridge

Organism: Schizosaccharomyces pombe
Source: PomBase single-locus phenotype annotations

A cellular process phenotype in which homologous chromosomes or sister chromatids do not separate completely during meiosis I or meiosis II, and partially separated DNA masses are connected by one or more bridges formed of chromatin.

Genes whose perturbation gives this phenotype (5):
- pht1 (histone H2A.Z-like protein Pht1): pht1delta (deletion, microscopy) PMID:19915592
- rad3 (ATR checkpoint kinase Rad3): rad3delta (deletion, microscopy) PMID:29123917
- chk1 (protein kinase Chk1): chk1delta (deletion, microscopy) PMID:29123917
- cds1 (replication checkpoint kinase cds1): cds1delta (deletion, microscopy) PMID:29123917
- rdh54 (ATP-dependent DNA translocase Rdh54): rdh54delta (deletion, microscopy) PMID:29123917

Identifier: FYPO:0006372
Synonyms: abnormal meiotic chromosome segregation, with chromosomal bridge; incomplete chromosome segregation, with chromosomal bridge, during meiosis; incomplete meiotic chromosome segregation, with chromatin bridge
Parent terms: is a abnormal meiotic chromosome segregation
